plastoglobule
Arabidopsis thaliana, Gene Ontology annotations

A lipoprotein particle present in chloroplasts. They are rich in non-polar lipids (triglycerides, esters) as well as in prenylquinones, plastoquinone and tocopherols. Plastoglobules are often associated with thylakoid membranes, suggesting an exchange of lipids with thylakoids.

Identifier: GO:0010287
Synonyms: PG; plastoglobuli
Parent terms: is a cellular anatomical structure; part of chloroplast stroma
Aspect: cellular component
Evidence codes: HDA high-throughput direct assay; IBA biological aspect of ancestor; IDA direct assay; IEA electronic annotation; TAS traceable author statement

Genes annotated directly (60):
- FIB4 (Plastid-lipid associated protein PAP / fibrillin family protein): located in, HDA PMID:16414959; IEA
- AT3G32040 (Terpenoid synthases superfamily protein): located in, IDA PMID:26505977
- VTE1 (tocopherol cyclase, chloroplast / vitamin E deficient 1 (VTE1) / sucrose export defective 1 (SXD1)): is active in, IBA | located in, HDA PMID:16414959; IDA PMID:22274653; IEA
- CRB (chloroplast RNA binding protein): located in, HDA PMID:16414959; IEA
- AT1G52590 (Putative thiol-disulfide oxidoreductase DCC): located in, HDA PMID:16414959
- AOS (allene oxide synthase): located in, HDA PMID:16414959; IEA
- FBA2 (fructose-bisphosphate aldolase 2): located in, HDA PMID:16414959; IEA
- AT2G46910 (Plastid-lipid associated protein PAP / fibrillin family protein): located in, HDA PMID:16414959; IEA
- AT2G41040 (S-adenosyl-L-methionine-dependent methyltransferases superfamily protein): located in, HDA PMID:16414959; IEA
- AT2G42130 (Plastid-lipid associated protein PAP / fibrillin family protein): located in, HDA PMID:16414959; IEA
- LHCB5 (light harvesting complex of photosystem II 5): located in, HDA PMID:16414959
- PSBO1 (PS II oxygen-evolving complex 1): located in, HDA PMID:16414959
- AT1G71810 (Protein kinase superfamily protein): located in, HDA PMID:16414959; IEA
- LHCB2.2 (photosystem II light harvesting complex protein 2.2): located in, HDA PMID:16414959
- psbC (photosystem II 44 kDa protein): located in, HDA PMID:16414959
- AT1G32220 (NAD(P)-binding Rossmann-fold superfamily protein): located in, HDA PMID:16414959; IEA
- AT5G05200 (Protein kinase superfamily protein): located in, HDA PMID:16414959; IEA
- CSP41A (chloroplast stem-loop binding protein of 41 kDa): located in, HDA PMID:16414959; IEA
- PDE345 (Aldolase superfamily protein): located in, HDA PMID:16414959; IEA
- AT3G24190 (Protein kinase superfamily protein): is active in, IDA PMID:35202657
- AT1G06690 (NAD(P)-linked oxidoreductase superfamily protein): located in, HDA PMID:16414959; IEA
- PSAE-1 (Photosystem I reaction centre subunit IV / PsaE protein): located in, HDA PMID:16414959
- AT3G29430 (Terpenoid synthases superfamily protein): located in, IDA PMID:26505977
- PRXQ (Thioredoxin superfamily protein): located in, HDA PMID:16414959
- PSY (PHYTOENE SYNTHASE): located in, IDA PMID:23023170
- FIB (fibrillin): located in, HDA PMID:16414959; IEA
- NDC1 (NAD(P)H dehydrogenase C1): located in, HDA PMID:16414959; IDA PMID:21844348; IEA
- AT4G13200 (uncharacterized protein): located in, HDA PMID:16414959; IEA
- PES2 (Esterase/lipase/thioesterase family protein): located in, HDA PMID:16414959; IDA PMID:22623494; IEA
- LHCB4.1 (light harvesting complex photosystem II): located in, HDA PMID:16414959
- PSBO2 (photosystem II subunit O-2): located in, HDA PMID:16414959
- FBA1 (fructose-bisphosphate aldolase 1): located in, HDA PMID:16414959; IEA
- AT1G79600 (Protein kinase superfamily protein): located in, HDA PMID:16414959; IDA PMID:23632854; IEA
- psaA (photosystem I P700 chlorophyll a apoprotein A1): located in, HDA PMID:16414959
- NCED4 (nine-cis-epoxycarotenoid dioxygenase 4): located in, HDA PMID:16414959; IEA
- PGL34 (plastoglobulin 34kD): located in, HDA PMID:16414959; IEA
- LHCA1 (chlorophyll a-b binding protein 6): located in, HDA PMID:16414959
- PSAF (photosystem I subunit F): located in, HDA PMID:16414959
- AT1G78140 (S-adenosyl-L-methionine-dependent methyltransferases superfamily protein): located in, HDA PMID:16414959; IEA
- ATPD (F-type H+-transporting ATPase subunit delta): located in, HDA PMID:16414959
- PSAL (photosystem I subunit l): located in, HDA PMID:16414959
- AT3G07700 (Protein kinase superfamily protein): located in, TAS PMID:22694836; IEA
- PSAD-1 (photosystem I subunit D-1): located in, HDA PMID:16414959
- LHCA3 (PSI type III chlorophyll a/b-binding protein): located in, HDA PMID:16414959
- AT2G34460 (NAD(P)-binding Rossmann-fold superfamily protein): located in, HDA PMID:16414959; IEA
- AT1G26090 (P-loop containing nucleoside triphosphate hydrolases superfamily protein): located in, HDA PMID:16414959; IEA
- AT1G28150 (uncharacterized protein): located in, HDA PMID:16414959; IEA
- AT3G14530 (Terpenoid synthases superfamily protein): located in, IDA PMID:26505977
- AT3G26070 (Plastid-lipid associated protein PAP / fibrillin family protein): located in, HDA PMID:16414959
- SCAR4 (SCAR family protein 4): located in, HDA PMID:16414959
- ACDO1 (Protein kinase superfamily protein): located in, HDA PMID:16414959; IEA
- atpB (ATP synthase CF1 beta subunit): located in, HDA PMID:16414959
- PES1 (Esterase/lipase/thioesterase family protein): located in, HDA PMID:16414959; IDA PMID:22623494; IEA
- AT4G22240 (Plastid-lipid associated protein PAP / fibrillin family protein): located in, HDA PMID:16414959; IEA
- GGPS3 (geranylgeranyl pyrophosphate synthase 3): located in, IDA PMID:26505977
- AT4G01150 (CURVATURE THYLAKOID 1A-like protein): located in, HDA PMID:16414959; IEA
- AT3G10130 (SOUL heme-binding family protein): located in, HDA PMID:16414959; HDA PMID:18431481; IDA PMID:32076429; IEA
- CAB3 (chlorophyll A/B binding protein 3): located in, HDA PMID:16414959
- AT2G35490 (Plastid-lipid associated protein PAP / fibrillin family protein): located in, HDA PMID:16414959; IDA PMID:35404409; IEA
- AT5G19940 (Plastid-lipid associated protein PAP / fibrillin family protein): located in, IDA PMID:31596965

Genes annotated directly: located in, IEA (4):
AT3G27110, PLAT1, AT2G31690, RCA
